Cdc20 Phospho-APC C Mediated Degradation Of Cyclin A
Homo sapiens, Enrichr library Reactome Pathways 2024

Set type: genes taking part in a curated pathway
Resource: https://reactome.org/download-data

Genes (60):
- PSMC5 (proteasome 26S subunit, ATPase 5)
- ANAPC5 (anaphase promoting complex subunit 5)
- PSMD11 (proteasome 26S subunit, non-ATPase 11)
- BUB1B (BUB1 mitotic checkpoint serine/threonine kinase B)
- UBB (ubiquitin B)
- CDC16 (cell division cycle 16)
- PSMB2 (proteasome 20S subunit beta 2)
- PSMA2 (proteasome 20S subunit alpha 2)
- PSMD2 (proteasome 26S subunit ubiquitin receptor, non-ATPase 2)
- ANAPC11 (anaphase promoting complex subunit 11)
- PSMB4 (proteasome 20S subunit beta 4)
- PSMA3 (proteasome 20S subunit alpha 3)
- MAD2L1 (mitotic arrest deficient 2 like 1)
- PSMA1 (proteasome 20S subunit alpha 1)
- PSMD6 (proteasome 26S subunit, non-ATPase 6)
- ANAPC1 (anaphase promoting complex subunit 1)
- ADRM1 (ADRM1 26S proteasome ubiquitin receptor)
- SEM1 (SEM1 26S proteasome subunit)
- CCNA2 (cyclin A2)
- RPS27A (ribosomal protein S27a)
- PSMD14 (proteasome 26S subunit, non-ATPase 14)
- PSMA5 (proteasome 20S subunit alpha 5)
- PSMC3 (proteasome 26S subunit, ATPase 3)
- BUB3 (BUB3 mitotic checkpoint protein)
- UBC (ubiquitin C)
- PSMB7 (proteasome 20S subunit beta 7)
- CCNA1 (cyclin A1)
- ANAPC4 (anaphase promoting complex subunit 4)
- PSMA6 (proteasome 20S subunit alpha 6)
- PSMD7 (proteasome 26S subunit, non-ATPase 7)
- PSMB3 (proteasome 20S subunit beta 3)
- PSMD1 (proteasome 26S subunit, non-ATPase 1)
- UBE2S (ubiquitin conjugating enzyme E2 S)
- PSMD3 (proteasome 26S subunit, non-ATPase 3)
- PSMD12 (proteasome 26S subunit, non-ATPase 12)
- UBA52 (ubiquitin A-52 residue ribosomal protein fusion product 1)
- PSMC6 (proteasome 26S subunit, ATPase 6)
- PSMB5 (proteasome 20S subunit beta 5)
- ANAPC7 (anaphase promoting complex subunit 7)
- ANAPC2 (anaphase promoting complex subunit 2)
- ANAPC15 (anaphase promoting complex subunit 15)
- PSMA7 (proteasome 20S subunit alpha 7)
- PSMA4 (proteasome 20S subunit alpha 4)
- PSMB6 (proteasome 20S subunit beta 6)
- PSMC1 (proteasome 26S subunit, ATPase 1)
- CDC27 (cell division cycle 27)
- UBE2E1 (ubiquitin conjugating enzyme E2 E1)
- CDC20 (cell division cycle 20)
- CDK1 (cyclin dependent kinase 1)
- CDC23 (cell division cycle 23)
- UBE2C (ubiquitin conjugating enzyme E2 C)
- ANAPC10 (anaphase promoting complex subunit 10)
- CDC26 (cell division cycle 26)
- UBE2D1 (ubiquitin conjugating enzyme E2 D1)
- PSMB1 (proteasome 20S subunit beta 1)
- PSMC4 (proteasome 26S subunit, ATPase 4)
- ANAPC16 (anaphase promoting complex subunit 16)
- PSMC2 (proteasome 26S subunit, ATPase 2)
- PSMD8 (proteasome 26S subunit, non-ATPase 8)
- PSMD13 (proteasome 26S subunit, non-ATPase 13)
